Organism: Drosophila melanogaster
Source: Gene Ontology annotations
Aspect: biological process
Evidence codes: HEP high-throughput expression pattern

Genes annotated directly (163):
- Acp24A4: involved in, HEP PMID:18666829
- Acp26Aa: involved in, HEP PMID:18666829; HEP PMID:19411605
- Acp26Ab (Accessory gland protein 26Ab): involved in, HEP PMID:18666829; HEP PMID:19411605
- Acp29AB: involved in, HEP PMID:18666829
- Acp33A: involved in, HEP PMID:18666829; HEP PMID:19411605
- Acp36DE: involved in, HEP PMID:18666829; HEP PMID:19411605
- Acp53C14a: involved in, HEP PMID:18666829; HEP PMID:19411605
- Acp53C14b: involved in, HEP PMID:18666829; HEP PMID:19411605
- Acp53C14c: involved in, HEP PMID:18666829
- Acp53Ea: involved in, HEP PMID:18666829; HEP PMID:19411605
- Acp62F: involved in, HEP PMID:18666829; HEP PMID:19411605
- Acp63F (Accessory gland protein 63F): involved in, HEP PMID:18666829
- Acp76A: involved in, HEP PMID:18666829; HEP PMID:19411605
- Acp95EF: involved in, HEP PMID:18666829
- Anp (Andropin): involved in, HEP PMID:18666829
- antr: involved in, HEP PMID:18666829
- aqrs: involved in, HEP PMID:18666829
- Bbd: involved in, HEP PMID:18666829
- BG642163: involved in, HEP PMID:19411605
- BG642312: involved in, HEP PMID:19411605
- Ccp84Ad: involved in, HEP PMID:18666829
- CG10041: involved in, HEP PMID:18666829
- CG10433: involved in, HEP PMID:18666829
- CG10587: involved in, HEP PMID:18666829
- CG10651: involved in, HEP PMID:18666829
- CG10730: involved in, HEP PMID:18666829
- CG10862: involved in, HEP PMID:18666829
- CG11037: involved in, HEP PMID:18666829
- CG11598: involved in, HEP PMID:18666829
- CG11608: involved in, HEP PMID:18666829
- CG11630: involved in, HEP PMID:18666829
- CG13965: involved in, HEP PMID:18666829
- CG14034 (uncharacterized protein): involved in, HEP PMID:18666829; HEP PMID:19411605
- CG15117: involved in, HEP PMID:18666829; HEP PMID:19411605
- CG15635: involved in, HEP PMID:18666829
- CG15641: involved in, HEP PMID:18666829
- CG1701: involved in, HEP PMID:18666829
- CG17097: involved in, HEP PMID:18666829; HEP PMID:19411605
- CG17242 (uncharacterized protein): involved in, HEP PMID:18666829
- CG17472: involved in, HEP PMID:18666829
- CG17575 (uncharacterized protein): involved in, HEP PMID:18666829
- CG17919: involved in, HEP PMID:18666829
- CG18135: involved in, HEP PMID:18666829
- CG18284: involved in, HEP PMID:18666829
- CG18628: involved in, HEP PMID:18666829
- CG2852: involved in, HEP PMID:18666829; HEP PMID:19411605
- CG30395: involved in, HEP PMID:18666829
- CG30486: involved in, HEP PMID:18666829
- CG31418: involved in, HEP PMID:18666829
- CG31419: involved in, HEP PMID:18666829
- CG31515: involved in, HEP PMID:18666829
- CG31659: involved in, HEP PMID:18666829
- CG31680: involved in, HEP PMID:18666829; HEP PMID:19411605
- CG31704: involved in, HEP PMID:18666829; HEP PMID:19411605
- CG31872: involved in, HEP PMID:18666829; HEP PMID:19411605
- CG31883: involved in, HEP PMID:18666829; HEP PMID:19411605
- CG32833: involved in, HEP PMID:18666829
- CG33259: involved in, HEP PMID:18666829
- CG34002: involved in, HEP PMID:18666829
- CG34033: involved in, HEP PMID:18666829; HEP PMID:19411605
- CG34034: involved in, HEP PMID:18666829; HEP PMID:19411605
- CG34051: involved in, HEP PMID:18666829
- CG34129: involved in, HEP PMID:18666829
- CG34130: involved in, HEP PMID:18666829
- CG34435: involved in, HEP PMID:18666829
- CG3662: involved in, HEP PMID:19411605
- CG42564: involved in, HEP PMID:19411605
- CG43319: involved in, HEP PMID:19411605
- CG44008: involved in, HEP PMID:18666829
- CG4546: involved in, HEP PMID:19411605
- CG4815: involved in, HEP PMID:18666829
- CG5162: involved in, HEP PMID:18666829
- CG5267: involved in, HEP PMID:18666829
- CG5402: involved in, HEP PMID:18666829
- CG6071: involved in, HEP PMID:18666829
- CG6426: involved in, HEP PMID:18666829
- CG9029: involved in, HEP PMID:18666829; HEP PMID:19411605
- CG9168: involved in, HEP PMID:18666829
- CG9997: involved in, HEP PMID:18666829; HEP PMID:19411605
- Cpr51A: involved in, HEP PMID:18666829; HEP PMID:19411605
- Cpr67Fb: involved in, HEP PMID:18666829
- CtsK2: involved in, HEP PMID:18666829; HEP PMID:19411605
- Cys: involved in, HEP PMID:18666829
- Dup99B: involved in, HEP PMID:18666829
- Ebp (Ejaculatory bulb protein): involved in, HEP PMID:18666829; HEP PMID:19411605
- EbpII: involved in, HEP PMID:18666829; HEP PMID:19411605
- Egm: involved in, HEP PMID:18666829
- Est-6: involved in, HEP PMID:18666829; HEP PMID:19411605
- fest: involved in, HEP PMID:18666829
- Gpxl: involved in, HEP PMID:18666829
- Hexo2: involved in, HEP PMID:18666829
- Jhbp5: involved in, HEP PMID:18666829
- lectin-29Ca: involved in, HEP PMID:18666829; HEP PMID:19411605
- lectin-30A: involved in, HEP PMID:18666829; HEP PMID:19411605
- lectin-46Ca: involved in, HEP PMID:18666829; HEP PMID:19411605
- lectin-46Cb (lectin-46Cb): involved in, HEP PMID:18666829
- mAcon2: involved in, HEP PMID:19411605
- Met75Ca (Met75Ca): involved in, HEP PMID:18666829
- Met75Cb: involved in, HEP PMID:18666829
- mfas: involved in, HEP PMID:18666829
- msopa: involved in, HEP PMID:18666829
- Mst57Da: involved in, HEP PMID:18666829; HEP PMID:19411605
- Mst57Db: involved in, HEP PMID:18666829
- Mst57Dc: involved in, HEP PMID:18666829; HEP PMID:19411605
- NLaz: involved in, HEP PMID:18666829
- Npc2b: involved in, HEP PMID:18666829
- NUCB1: involved in, HEP PMID:18666829
- Obp22a: involved in, HEP PMID:18666829; HEP PMID:19411605
- Obp51a: involved in, HEP PMID:18666829; HEP PMID:19411605
- Obp56e (Odorant-binding protein 56e): involved in, HEP PMID:18666829; HEP PMID:19411605
- Obp56f: involved in, HEP PMID:18666829; HEP PMID:19411605
- Obp56g: involved in, HEP PMID:18666829; HEP PMID:19411605
- Obp56i: involved in, HEP PMID:18666829
- OdsH: involved in, HEP PMID:18666829
- Or82a (Odorant receptor 82a): involved in, HEP PMID:18666829
- Pde1c: involved in, HEP PMID:18666829
- Peritrophin-A: involved in, HEP PMID:18666829
- Phm: involved in, HEP PMID:18666829
- polyph (polyphemus): involved in, HEP PMID:18666829
- PPYR1: involved in, HEP PMID:18666829
- Qsox2: involved in, HEP PMID:18666829; HEP PMID:19411605
- Qsox3: involved in, HEP PMID:18666829; HEP PMID:19411605
- regucalcin: involved in, HEP PMID:18666829; HEP PMID:19411605
- S-Lap7: involved in, HEP PMID:18666829
- scpr-A: involved in, HEP PMID:18666829
- Semp1: involved in, HEP PMID:18666829
- Sems: involved in, HEP PMID:18666829
- Sfp23F: involved in, HEP PMID:18666829
- Sfp24Ba: involved in, HEP PMID:18666829; HEP PMID:19411605
- Sfp24Bb: involved in, HEP PMID:18666829; HEP PMID:19411605
- Sfp24Bc: involved in, HEP PMID:19411605
- Sfp24C1: involved in, HEP PMID:18666829; HEP PMID:19411605
- Sfp24F: involved in, HEP PMID:18666829; HEP PMID:19411605
- Sfp26Ac: involved in, HEP PMID:18666829; HEP PMID:19411605
- Sfp26Ad: involved in, HEP PMID:19411605
- Sfp33A1: involved in, HEP PMID:18666829; HEP PMID:19411605
- Sfp33A2: involved in, HEP PMID:18666829
- Sfp33A3 (Seminal fluid protein 33A3): involved in, HEP PMID:18666829; HEP PMID:19411605
- Sfp33A4 (Seminal fluid protein 33A4): involved in, HEP PMID:19411605
- Sfp35C: involved in, HEP PMID:18666829; HEP PMID:19411605
- Sfp36F: involved in, HEP PMID:19411605
- Sfp38D: involved in, HEP PMID:19411605
- Sfp51E: involved in, HEP PMID:18666829
- Sfp53D: involved in, HEP PMID:18666829; HEP PMID:19411605
- Sfp60F (Seminal fluid protein 60F): involved in, HEP PMID:18666829; HEP PMID:19411605
- Sfp65A: involved in, HEP PMID:18666829; HEP PMID:19411605
- Sfp70A4: involved in, HEP PMID:18666829; HEP PMID:19411605
- Sfp77F: involved in, HEP PMID:18666829; HEP PMID:19411605
- Sfp78E: involved in, HEP PMID:19411605
- Sfp79B: involved in, HEP PMID:18666829; HEP PMID:19411605
- Sfp84E: involved in, HEP PMID:18666829
- Sfp87B: involved in, HEP PMID:18666829
- Sfp93F (Seminal fluid protein 93F): involved in, HEP PMID:19411605
- Sfp96F: involved in, HEP PMID:19411605
- SP: involved in, HEP PMID:18666829; HEP PMID:19411605
- Spn28B: involved in, HEP PMID:18666829
- Spn28F: involved in, HEP PMID:18666829; HEP PMID:19411605
- Spn38F: involved in, HEP PMID:18666829; HEP PMID:19411605
- Spn42Dd: involved in, HEP PMID:18666829
- Spn75F: involved in, HEP PMID:18666829; HEP PMID:19411605
- Spn77Bb: involved in, HEP PMID:18666829
- Spn77Bc: involved in, HEP PMID:18666829
- ssp7: involved in, HEP PMID:18666829; HEP PMID:19411605

Further genes annotated to more specific terms (11):
Dnai2 Pkd2 lobo Kpc1 Nep2 EbpIII Abd-B Kpc2 Dnah3 Gld intr

GO term: insemination
The introduction of semen or sperm into the genital tract of a female.
Identifier: GO:0007320
Parent terms: is a multi-organism reproductive process; is a multi-multicellular organism process; is a multicellular organismal reproductive process; part of copulation
Child terms with annotated genes: mating plug formation (4); sperm competition (23)
